Organism: Homo sapiens
Source: Probes & Drugs

Targets (6):
- PTGS1 (prostaglandin-endoperoxide synthase 1): biochemical pActivity 5.33
- GOT1 (glutamic-oxaloacetic transaminase 1): substrate
- CARS2 (cysteinyl-tRNA synthetase 2, mitochondrial): substrate
- CARS1 (cysteinyl-tRNA synthetase 1): substrate
- SLC7A11 (solute carrier family 7 member 11): cellular pActivity 4.23
- GOT2 (glutamic-oxaloacetic transaminase 2): substrate

Compound: CYSTEINE
